Compounds and their targets, Probes & Drugs
Organism: Homo sapiens

MK-6240: MAPT (biochemical pActivity 9.37)
TAU-IN-1: MAPT (cellular pActivity 6.49)
C004019: MAPT (cellular pActivity 8.11)
PD224826: MAPT (covalent)
PD225128: MAPT (covalent)
PD225142: MAPT (covalent)
PD225157: MAPT (covalent)
PD225187: MAPT (covalent)
PD225188: MAPT (covalent)
PD225189: MAPT (covalent)
PD225190: MAPT (covalent)
PD225191: MAPT (covalent)
PD225192: MAPT (covalent)
PD225194: MAPT (covalent)
PD225196: MAPT (covalent)
PD225198: MAPT (covalent)
PD225200: MAPT (covalent)
QC-01-175-1: MAPT (degrader; cellular pActivity 5.77)
PBT-1033: MAPT (modulator)
BIO-11006: MARCKS (inhibitor)
MARK-IN-4: MARK3 (biochemical pActivity 9.0)
MARK4 inhibitor 1: MARK4 (cellular pActivity 5.81)
compound 14 [PMID: 34333981]: MARK4 (inhibitor; biochemical pActivity 6.09; cellular pActivity 6.09); MARK3 (inhibitor; biochemical pActivity 5.4; cellular pActivity 5.4); STK17A (cellular pActivity 5.44)
PCC0208017: MARK4 (inhibitor; biochemical pActivity 8.7); MARK3 (inhibitor; biochemical pActivity 8.74)
THIOSULFATE ION: MARPU_02550 (substrate; covalent)
Aclerastide: MAS1 (agonist)
MBP7: MAS1 (agonist; biochemical pActivity 4.44)
CGEN-857: MAS1 (agonist; biochemical pActivity 6.0)
CGEN-856: MAS1 (agonist; biochemical pActivity 6.24)
AR234960: MAS1 (agonist; biochemical pActivity 6.3)
AR234958: MAS1 (agonist; biochemical pActivity 7.02)
AVE 0991: MAS1 (agonist; biochemical pActivity 7.32; cellular pActivity 7.68)
Angiotensin 1-7: MAS1 (agonist; biochemical pActivity 8.16; drug target); AGTR2 (agonist; biochemical pActivity 6.61); AGTR1
A-779: MAS1 (cellular pActivity 9.52)
AR 244555: MAS1 (inverse agonist; biochemical pActivity 6.73)
AR291903: MAS1 (inverse agonist; biochemical pActivity 8.0)
Cathepsin G Inhibitor I: MASP2 (biochemical pActivity 4.76); CTSG (biochemical pActivity 6.28)
PD243738: MAST3 (cellular pActivity 5.85); MAPK9 (cellular pActivity 7.0); MAPK8 (cellular pActivity 7.16)
compound 35 [PMID: 23916259]: MAST3 (inhibitor; biochemical pActivity 6.62); MAPK8 (inhibitor; biochemical pActivity 7.04)
MASTL-IN-3: MASTL (biochemical pActivity 9.1)
